GO term: walking behavior
Species: Mus musculus
Database: Gene Ontology annotations
Description: The behavior of an organism relating to the progression of that organism along the ground by the process of lifting and setting down each leg.
Identifier: GO:0090659
Parent terms: is a locomotory behavior
Child terms with annotated genes: adult walking behavior (49)
Aspect: biological process
Evidence codes: IGI genetic interaction; IMP mutant phenotype

Genes annotated directly (13):
- Atp1a3 (ATPase, Na+/K+ transporting, alpha 3 polypeptide): acts upstream of or within, IMP PMID:25523819
- Borcs7 (BLOC-1 related complex subunit 7): acts upstream of or within, IMP PMID:30067980
- Cntnap2 (contactin associated protein-like 2): involved in, IMP PMID:26273832
- Cwh43 (cell wall biogenesis 43 C-terminal homolog): acts upstream of or within, IMP PMID:33459505
- Dmd (dystrophin, muscular dystrophy): acts upstream of or within, IGI with Large1 PMID:23798567
- Elp6 (elongator acetyltransferase complex subunit 6): acts upstream of or within, IMP PMID:35698786
- Fbxo41 (F-box protein 41): acts upstream of or within, IMP PMID:26063905
- Large1 (LARGE xylosyl- and glucuronyltransferase 1): acts upstream of or within, IGI with Dmd PMID:23798567
- Minar2 (membrane integral NOTCH2 associated receptor 2): acts upstream of or within, IMP PMID:32954300
- Psap (prosaposin): acts upstream of or within, IMP PMID:22326583
- Rnf170 (ring finger protein 170): acts upstream of or within, IMP PMID:26433933
- Spg11 (SPG11, spatacsin vesicle trafficking associated): acts upstream of or within, IMP PMID:26284655
- Zfp212 (Zinc finger protein 212): acts upstream of or within, IMP PMID:34815492

Further genes annotated to more specific terms (48):
- Pcdh15 (protocadherin 15)
- Efnb3 (ephrin B3)
- Abl2 (ABL proto-oncogene 2, non-receptor tyrosine kinase)
- Trh (thyrotropin releasing hormone)
- Glra1 (glycine receptor, alpha 1 subunit)
- Cacna1a (calcium channel, voltage-dependent, P/Q type, alpha 1A subunit)
- Htra2 (HtrA serine peptidase 2)
- Chd7 (chromodomain helicase DNA binding protein 7)
- Oxr1 (oxidation resistance 1)
- Mapt (microtubule-associated protein tau)
- Kcnma1 (potassium large conductance calcium-activated channel, subfamily M, alpha member 1)
- Chat (choline O-acetyltransferase)
- Ctns (cystinosis, nephropathic)
- Dab1 (disabled 1)
- Abhd12 (abhydrolase domain containing 12)
- Idua (iduronidase, alpha-L)
- Ndufs4 (NADH:ubiquinone oxidoreductase core subunit S4)
- Npc1 (NPC intracellular cholesterol transporter 1)
- Klhl1 (kelch-like 1)
- Epha4 (Eph receptor A4)
- Enpp1 (ectonucleotide pyrophosphatase/phosphodiesterase 1)
- Zic1 (zinc finger protein of the cerebellum 1)
- Zmpste24 (zinc metallopeptidase, STE24)
- Fxn (frataxin)
- Cacnb4 (calcium channel, voltage-dependent, beta 4 subunit)
- Pmp22 (peripheral myelin protein 22)
- Hipk2 (homeodomain interacting protein kinase 2)
- Glrb (glycine receptor, beta subunit)
- Arrb2 (arrestin, beta 2)
- Cend1 (cell cycle exit and neuronal differentiation 1)
- Dmrt3 (doublesex and mab-3 related transcription factor 3)
- Gbx1 (gastrulation brain homeobox 1)
- Kcnj10 (potassium inwardly-rectifying channel, subfamily J, member 10)
- Cacna1c (calcium channel, voltage-dependent, L type, alpha 1C subunit)
- Cntn2 (contactin 2)
- Ulk4 (unc-51-like kinase 4)
- Drd1 (dopamine receptor D1)
- Agtpbp1 (ATP/GTP binding protein 1)
- Hexa (hexosaminidase A)
- Cln8 (CLN8 transmembrane ER and ERGIC protein)
- Scn8a (sodium channel, voltage-gated, type VIII, alpha)
- Fkrp (fukutin related protein)
- Scn1a (sodium channel, voltage-gated, type I, alpha)
- Sptbn4 (spectrin beta, non-erythrocytic 4)
- Drd2 (dopamine receptor D2)
- Atg7 (autophagy related 7)
- Uchl3 (ubiquitin carboxyl-terminal esterase L3 (ubiquitin thiolesterase))
- Uchl1 (ubiquitin carboxy-terminal hydrolase L1)
